Organism: Homo sapiens
Source: GenCC gene-disease validity submissions

Genes (1):
- CNGB3 (cyclic nucleotide gated channel subunit beta 3): strong (autosomal recessive, Labcorp Genetics (formerly Invitae)) PMID:10888875 PMID:10958649; definitive (autosomal recessive, G2P) PMID:10888875 PMID:10958649; definitive (autosomal recessive, Natera)

Disease: achromatopsia 3
Identifier: MONDO:0009875
